# Robinow syndrome

Organism: Homo sapiens
Source: Enrichr library Rare Diseases GeneRIF ARCHS4 Predictions
Set type: genes associated with a disease
Resource: https://www.ncbi.nlm.nih.gov/gene/about-generif

Genes (200):
MRC2 MTA1 B4GALT2 ERF PRKACA BTBD2 ADAM15 CHERP PTMS CHPF2 SBF1 SREBF2 GANAB SUPT6H ZNF865 PRRC2A SLC4A2 PRR12 MOGS REXO1 LMNB2 CSNK1G2 SNRNP70 CLCN7 NDST1
AKT1 LRRC59 HDAC7 PCNX3 PRRC2B SLC2A4RG SMG5 CARM1 TMEM250 CAPN15 PLEKHM2 CAPNS1 CNOT12 MGAT4B SPINDOC DAPK3 RP11-958N24.1 AKT1S1 CLUH PBX2 BCL9L UPF1 NFE2L1 ATXN2L PNPLA6
PIP5K1C SYMPK SIN3B TMEM184B TNRC18 GPC1 PHRF1 LAMB2 FBXL19 SENP3 INPPL1 SRRM2 PLXNA1 HCFC1 ZC3H7B U2AF2 MYO1C PPP6R1 INF2 RAB35 CRTAP NUMA1 USP19 CTDNEP1 FLII
KIRREL1 PRKCSH SH3BP5L HNRNPUL1 DNM2 TMEM259 SYDE1 ZNF768 SZRD1 SEPTIN9 EIF4G1 SF3A2 PTK7 TFE3 TTYH3 PKN1 SDF4 APH1A SELENON ACTN4 ANKRD52 BLTP2 CIC FBRSL1 ABL1
PKD1P1 CDC42BPB CNOT3 CDK16 TRAF7 PRPF19 MBD3 XAB2 ACIN1 PTPA IRF2BP1 AP3D1 MXD4 CENPB ARHGEF17 WIZ FBRS DCAF15 FLNA SLC12A4 PTBP1 CDC42EP1 SERPINH1 RHBDF1 ULK1
TIMP2 GALNT2 ARFGAP1 NCOR2 GIPC1 CHPF TBC1D9B LZTS2 CCAR2 NIBAN2 PIEZO1 VARS1 ZNF598 ATXN7L3 HNRNPL RAI1 MINK1 FKBP10 NUCB1 SCAF1 PLXNB2 SCRIB NACC1 KDM5C STRN4
GNB2 GATAD2A REPIN1 MLLT1 ATN1 PPP1R12C ZDHHC5 POFUT2 MARVELD1 ADGRA2 INTS1 RAD23B CIZ1 ZDHHC8 LONP1 SEC61A1 SCARF2 MPRIP GCN1 RUSF1 KHSRP ATAD3A CEP170B IRAK1 NELFB
MYH9 EEF2 BCAR1 RPS6KA4 LASP1 UBA1 MAZ SKI HDLBP PTPN23 KIF1C TAOK2 SLC39A7 MXRA8 CPSF1 TRIM28 TCF3 BAG6 LRP1 CUEDC1 ANAPC2 PIK3R2 HDGF KLF16 GNB1
